# PD182904

Organism: Homo sapiens
Source: Probes & Drugs

Targets (16):
- GABRG1 (gamma-aminobutyric acid type A receptor subunit gamma1): biochemical pActivity 6.67
- GABRD (gamma-aminobutyric acid type A receptor subunit delta): biochemical pActivity 6.67
- GABRB2 (gamma-aminobutyric acid type A receptor subunit beta2): biochemical pActivity 6.67
- GABRA6 (gamma-aminobutyric acid type A receptor subunit alpha6): biochemical pActivity 6.67
- GABRG2 (gamma-aminobutyric acid type A receptor subunit gamma2): biochemical pActivity 6.67
- GABRP (gamma-aminobutyric acid type A receptor subunit pi): biochemical pActivity 6.67
- GABRA2 (gamma-aminobutyric acid type A receptor subunit alpha2): biochemical pActivity 6.67
- GABRQ (gamma-aminobutyric acid type A receptor subunit theta): biochemical pActivity 6.67
- GABRA1 (gamma-aminobutyric acid type A receptor subunit alpha1): biochemical pActivity 6.67
- GABRA3 (gamma-aminobutyric acid type A receptor subunit alpha3): biochemical pActivity 6.67
- GABRB3 (gamma-aminobutyric acid type A receptor subunit beta3): biochemical pActivity 6.67
- GABRE (gamma-aminobutyric acid type A receptor subunit epsilon): biochemical pActivity 6.67
- GABRA4 (gamma-aminobutyric acid type A receptor subunit alpha4): biochemical pActivity 6.67
- GABRG3 (gamma-aminobutyric acid type A receptor subunit gamma3): biochemical pActivity 6.67
- GABRA5 (gamma-aminobutyric acid type A receptor subunit alpha5): biochemical pActivity 6.67
- GABRB1 (gamma-aminobutyric acid type A receptor subunit beta1): biochemical pActivity 6.67
